Organism: Saccharomyces cerevisiae S288C
Source: Saccharomyces Genome Database phenotype annotations

Genes whose perturbation gives this phenotype (1):
- APT1 (adenine phosphoribosyltransferase APT1): null, classical genetics PMID:3306356

Phenotype: resistance to chemicals: increased (8-azaadenine)
Parent terms: is a resistance to chemicals: increased
